Transcription factor: IRF8 (interferon regulatory factor 8)
Species: Homo sapiens
Database: ChEA3 tissue library, osteoblast
Content: genes co-expressed with the factor in samples of this tissue

Co-expressed genes (300):
LAPTM5 ITGAM C1QA HLA-DQA2 TYROBP ENPP7P11 GIMAP6 C1QC PIK3AP1 RNASE6 IL10RA COL2A1 KPNA2 TSPAN33 CPVL CD53 MRC1 ALOX5 MS4A14 RAB15 FXYD6 C1QB SOX15 MCIDAS PARP1
VANGL2 CKMT1B PRDM13 ACP5 LMNB1 LILRB2 MGAT5B LYZ HOXB4 CBX2 CDCA7 DIPK1B KIF4A PIK3R5 GABRQ MS4A4A FGFR4 RFWD3 FOLR2 LYPD6 DEPDC1B OR2T8 VSIG4 NDC1 RASGRF1
FCGR3A SSRP1 KCNG3 ACTB MPEG1 TOP2A KIF23 SPAG5 FANCI RNASE1 ARL6IP1 CYBB HNRNPK CDCA8 SNRNP200 BLM BUB1B KIF2C HJV TMPO PRC1 BUB1 CACNG6 PARVG RTN4R
NRARP MYBL2 SACK1D HOXB9 GTSE1 NUP205 NUP188 EZR BRIP1 RPL5P21 NUSAP1 FANCD2 STAB1 MMP9 LBR FLT4 HMGN2 CKM TIE1 CGN CSTF2 CAMSAP3 NCAPD2 ARHGAP40 BCAN
NFE2L3 S100A9 HPCAL4 NUP107 CHRNB1 LY86 RUMY4 KIF20A TUBA1B PM20D2 TACC3 MEIOB MASTL NUP210 GRIP1 LAD1 RBBP4 GIMAP8 CD48 DNA2 HOXB7 FCGR2C NSD2 ARHGAP19 EXOSC10
IRF5 ADAM11 RP5-862P8.2 ARHGEF26 PKN3 EHD4 ILF3 ANLN NCAPH TICRR TIMELESS GYG2 TPX2 SOWAHA NKX2-4 PLK1 AIF1 PITX3 VAMP8 TCOF1 WNK2 NUP155 CHRNA5 CORO7 RP11-872D17.8
DENND1C MYRF E2F2 KIF20B IGFBPL1 TUBA1C EMID1 MELK NGFR CCNA2 RACGAP1 ABI3 JPT1 POLE BRME1 RPRML PLK4 TUBB4B XRCC6 PFAS KLHL23 EZH2 NUP93 MSLN RFC1
SASH3 TP73 MCM3 WDR62 TUBB RBMX INCENP HOXB8 VASH2 STMN1 LHX1 CLEC5A FAM169A RPRM SLBP KIFC1 MTA2 ATAD5 XRCC5 SPTBN2 MCM4 SBK2 HOXB6 WDR5 CIP2A
TDP1 CCNF KIF11 DBNDD1 CSTF2T MYF6 TRAJ17 CDC25A GATM HOXB5 PRF1 MAP3K9 TRAJ3 HEY1 NNAT DBF4B CKAP5 PRPF8 CSE1L MSH2 DUSP9 CAMKV ESPL1 CDK2 CDC23
CKAP2 PAK1 CD86 HOOK1 HOXB3 NKAIN4 PRMT5 FOXM1 ART2P SCN5A AURKB CNTFR POLA2 ADORA3 HASPIN MYCL CKMT1A GOLGA8H TESMIN ACTN2 RRM1 SOX21 CCR5 KIF14 HERC5
EFTUD2 RNPS1 CLVS2 LARGE2 ENTREP2 LIG1 OR2W3 SASS6 CENPF TRAIP STK26 STIL SMARCB1 MKI67 FBXO5 FGD3 CEP85 EDDM3B DLGAP5 HK3 MCM7 CENPO F13A1 RAD18 SEPTIN6
KCNH2 ARAP2 SLC19A1 CEP72 CSAG2 RECQL4 AVPR2 KCNK13 EI24P2 F12 ZNF530 RAD54L ZWINT IKZF1 CYRIB WT1 BEND4 GEMIN2P2 PGAM3P RP11-120K18.3 TRAJ20 TRAJ57 TRAJ6 TRAV32 ORC1
